autophagosome assembly
Macaca mulatta, Gene Ontology annotations

The formation of a double membrane-bounded structure, the autophagosome, that occurs when a specialized membrane sac, called the isolation membrane, starts to enclose a portion of the cytoplasm.

Identifier: GO:0000045
Synonyms: autophagic vacuole assembly; autophagosome biosynthesis; autophagosome formation
Parent terms: is a organelle assembly; is a autophagosome organization
Child terms with annotated genes: protein localization to phagophore assembly site (13); engulfment of target by autophagosome (1); substrate localization to autophagosome (3)
Aspect: biological process
Evidence codes: IBA biological aspect of ancestor; IEA electronic annotation

Genes annotated directly: involved in, IBA; IEA (22):
- ATG101 (autophagy related 101)
- RAB33B (RAB33B, member RAS oncogene family)
- RUFY4 (RUN and FYVE domain containing 4)
- ATG3 (autophagy related 3)
- ATG4B (autophagy related 4B cysteine peptidase)
- STING1 (stimulator of interferon response cGAMP interactor 1)
- RAB23 (RAB23, member RAS oncogene family)
- ATG7 (autophagy related 7)
- GABARAPL2 (GABA type A receptor associated protein like 2)
- ATP2A2 (ATPase sarcoplasmic/endoplasmic reticulum Ca2+ transporting 2)
- BECN1 (beclin 1)
- TP53INP2 (tumor protein p53 inducible nuclear protein 2)
- ATG2A (autophagy related 2A)
- ATG12 (autophagy related 12)
- ULK1 (unc-51 like autophagy activating kinase 1)
- F7HI62
- ATG14 (autophagy related 14)
- ATG10 (autophagy related 10)
- ATG5 (autophagy related 5)
- VMP1 (vacuole membrane protein 1)
- EMC6 (ER membrane protein complex subunit 6)
- AMBRA1 (autophagy and beclin 1 regulator 1)

Genes annotated directly: involved in, IBA (20):
- ULK3 (unc-51 like kinase 3)
- UBQLN2 (ubiquilin 2)
- ATG2B (autophagy related 2B)
- RAB1B (RAB1B, member RAS oncogene family)
- RAB19 (RAB19, member RAS oncogene family)
- GABARAPL1 (GABA type A receptor associated protein like 1)
- LOC702827 (gamma-aminobutyric acid receptor-associated protein)
- ULK2 (unc-51 like autophagy activating kinase 2)
- TP53INP1 (tumor protein p53 inducible nuclear protein 1)
- BECN2 (beclin 2)
- RAB33A (RAB33A, member RAS oncogene family)
- ATG4D (autophagy related 4D cysteine peptidase)
- LOC697670 (endosome/lysosome-associated apoptosis and autophagy regulator 1)
- GABARAP (GABA type A receptor-associated protein)
- STX1B (syntaxin 1B)
- LOC114669717 (ras-related protein Rab-1B)
- TCIRG1 (T cell immune regulator 1, ATPase H+ transporting V0 subunit a3)
- LOC700142 (endosome/lysosome-associated apoptosis and autophagy regulator 1)
- MAP1LC3C (microtubule associated protein 1 light chain 3 gamma)
- F7C0Z6

Genes annotated directly: involved in, IEA; IBA (8):
ATG16L1, ATG4A, ATG4C, MAP1LC3A, MAP1LC3B, PIK3C3, RB1CC1, TMEM41B

Genes annotated directly: involved in, IEA (11):
AP4M1 ATG13 ATG16L2 RAB1A RAB7A TRAF6 TRIM32 UBQLN1 WDR45 WIPI1 WIPI2

Further genes annotated to more specific terms (9):
TOM1, ATG9B, WDR45B, ARFIP2, IRGQ, LRBA, SMURF1, ATG9A, PACS2
